canalicular bile acid transport
Gallus gallus, Gene Ontology annotations

Enables the transfer of bile acid from one side of a hepatocyte plasma membrane into a bile canaliculus. Bile canaliculi are the thin tubes formed by hepatocyte membranes. Bile acids are any of a group of steroid carboxylic acids occurring in bile, where they are present as the sodium salts of their amides with glycine or taurine.

Identifier: GO:0015722
Parent terms: is a bile acid and bile salt transport; is a secretion
Aspect: biological process
Evidence codes: IBA biological aspect of ancestor; IEA electronic annotation

Genes annotated directly (1):
- ABCB11 (ATP binding cassette subfamily B member 11): involved in, IBA; IEA
